# outer dynein arm docking complex

Organism: Drosophila melanogaster
Source: Gene Ontology annotations
Aspect: cellular component
Evidence codes: IMP mutant phenotype

A complex which stabilizes the binding of and correctly positions the outer dynein arm complex along an A-tubule of the flagellar axoneme outer doublet microtubules.

Genes annotated directly (2):
- Ccdc114 (Coiled-coil domain containing protein 114): part of, IMP PMID:35922464
- CCDC151 (Coiled-coil domain containing protein 151): part of, IMP PMID:35922464

Identifier: GO:0120228
Parent terms: is a protein-containing complex; part of axoneme
